abnormal plasma cell number
Mus musculus (genes given as human orthologs), Harmonizome dataset MPO Gene-Phenotype Associations

anomaly in the number of terminally differentiated, post-mitotic, short-lived cells of the B cell lineage devoted to producing large amounts of immunoglobulin (Mammalian Phenotype Ontology, MP_0008096)

Link: http://www.informatics.jax.org/searches/Phat.cgi?id=MP:0008096
Set type: phenotype
Association: gene-phenotype associations from phenotyping studies of knockout mice
Measurement: association by various assays depending on phenotype

Genes (40):
CD274, CD4, CEBPE, EEF1A2, ESR1, ETS1, FAS, FASLG, FBN1, GALNT1, GPR183, ICOS, IGHM, IL10, IL2, IL2RB, IL2RG, IRF4, IRF8, JAK1, JCHAIN, LAT, LILRB4, LYN, MADCAM1,
MTOR, NKX2-3, PRDM1, PRKDC, PTPN6, PTPRC, RASGRP1, RASSF5, RGS1, TANK, TNFRSF17, TNFSF15, TNIP1, WAS, ZC3H12A
